# dihydrolipoyllysine-residue glutaryltransferase activity

Organism: Macaca mulatta
Source: Gene Ontology annotations
Aspect: molecular function
Evidence codes: IEA electronic annotation

Catalysis of the reaction: N6-[(R)-dihydrolipoyl]-L-lysyl-[protein] + glutaryl-CoA = CoA + N6-[(R)-S8-glutaryldihydrolipoyl]-L-lysyl-[protein].

Genes annotated directly (1):
- DLST (dihydrolipoamide S-succinyltransferase): enables, IEA

Identifier: GO:0120571
Parent terms: is a acyltransferase activity, transferring groups other than amino-acyl groups
